Organism: Homo sapiens
Source: miEAA, miRWalk GO mature

microRNAs (14):
- hsa-miR-10b-5p
- hsa-miR-1180-3p
- hsa-miR-124-3p
- hsa-miR-125b-5p
- hsa-miR-204-5p
- hsa-miR-26b-5p
- hsa-miR-324-5p
- hsa-miR-326
- hsa-miR-328-3p
- hsa-miR-331-3p
- hsa-miR-338-3p
- hsa-miR-484
- hsa-miR-562
- hsa-miR-744-5p

microRNA set: GO0048752 semicircular canal morphogenesis
